GPR152 (Homo sapiens): relations recorded in curated interaction databases

GPR152 interacts with ABCG4 (IntAct/BioGRID) [PMID 32296183]; ABHD16A (IntAct/BioGRID) [PMID 32296183]; ACSF2 (IntAct/BioGRID) [PMID 32296183]; ADIPOQ (IntAct/BioGRID) [PMID 32296183]; AGTRAP (IntAct/BioGRID) [PMID 32296183]; AIG1 (IntAct/BioGRID) [PMID 32296183]; ANKRD46 (IntAct/BioGRID) [PMID 32296183]; APOL3 (IntAct/BioGRID) [PMID 32296183]; AQP10 (IntAct/BioGRID) [PMID 32296183]; AQP3 (IntAct/BioGRID) [PMID 32296183]; AQP6 (IntAct/BioGRID) [PMID 32296183]; ARL6IP1 (IntAct/BioGRID) [PMID 32296183]; ARV1 (IntAct/BioGRID) [PMID 32296183]; ATP6V0C (IntAct/BioGRID) [PMID 32296183]; B3GNT7 (IntAct/BioGRID) [PMID 32296183]; BDNF (IntAct/BioGRID) [PMID 32296183]; BET1 (IntAct/BioGRID) [PMID 32296183]; BMP10 (IntAct/BioGRID) [PMID 32296183]; BNIP2 (IntAct/BioGRID) [PMID 32296183]; BNIP3 (IntAct/BioGRID) [PMID 32296183]; C14orf180 (IntAct/BioGRID) [PMID 32296183]; C1QL4 (IntAct/BioGRID) [PMID 32296183]; C8A (IntAct/BioGRID) [PMID 32296183]; CCDC167 (IntAct/BioGRID) [PMID 32296183]; CCL4 (IntAct/BioGRID) [PMID 32296183].
GPR152 interacts with CCL4L1 (IntAct/BioGRID) [PMID 32296183]; CCL4L2 (IntAct/BioGRID) [PMID 32296183]; CD53 (IntAct/BioGRID) [PMID 32296183]; CD72 (IntAct/BioGRID) [PMID 32296183]; CD81 (IntAct/BioGRID) [PMID 32296183]; CDIPT (IntAct/BioGRID) [PMID 32296183]; CDS2 (IntAct/BioGRID) [PMID 32296183]; CGRRF1 (IntAct/BioGRID) [PMID 32296183]; CLDND2 (IntAct/BioGRID) [PMID 32296183]; CLEC17A (IntAct/BioGRID) [PMID 32296183]; CLEC1A (IntAct/BioGRID) [PMID 32296183]; CLN5 (IntAct/BioGRID) [PMID 32296183]; CNIH1 (IntAct/BioGRID) [PMID 32296183]; COL8A2 (BioGRID) [PMID 32296183]; COMT (IntAct/BioGRID) [PMID 32296183]; CRISP3 (IntAct/BioGRID) [PMID 32296183]; CSGALNACT2 (IntAct/BioGRID) [PMID 32296183]; CTXN3 (IntAct/BioGRID) [PMID 32296183]; CYB561 (IntAct/BioGRID) [PMID 32296183]; CYB561A3 (IntAct/BioGRID) [PMID 32296183]; CYB5B (IntAct/BioGRID) [PMID 32296183]; CYB5R3 (IntAct/BioGRID) [PMID 32296183]; CYBC1 (IntAct/BioGRID) [PMID 32296183]; DEFB108B (IntAct/BioGRID) [PMID 32296183]; DGAT2L6 (IntAct/BioGRID) [PMID 32296183].
GPR152 interacts with EBP (IntAct/BioGRID) [PMID 32296183]; EDDM3B (IntAct/BioGRID) [PMID 32296183]; EFNA5 (IntAct/BioGRID) [PMID 32296183]; EMD (IntAct/BioGRID) [PMID 32296183]; ERG28 (IntAct/BioGRID) [PMID 32296183]; FA2H (IntAct/BioGRID) [PMID 32296183]; FAM20B (IntAct/BioGRID) [PMID 32296183]; FAXDC2 (IntAct/BioGRID) [PMID 32296183]; FDFT1 (IntAct/BioGRID) [PMID 32296183]; FUNDC2 (IntAct/BioGRID) [PMID 32296183]; FXYD3 (IntAct/BioGRID) [PMID 32296183]; FXYD6 (BioGRID) [PMID 32296183]; GAST (IntAct/BioGRID) [PMID 32296183]; GJB2 (IntAct/BioGRID) [PMID 32296183]; GOLT1A (IntAct/BioGRID) [PMID 32296183]; GOLT1B (IntAct/BioGRID) [PMID 32296183]; GOSR2 (IntAct/BioGRID) [PMID 32296183]; GPR151 (IntAct/BioGRID) [PMID 32296183]; GPR37L1 (IntAct/BioGRID) [PMID 32296183]; HHATL (IntAct/BioGRID) [PMID 32296183]; HMOX1 (IntAct/BioGRID) [PMID 32296183]; HMOX2 (IntAct/BioGRID) [PMID 32296183]; IFNA8 (IntAct/BioGRID) [PMID 32296183]; IGF2 (IntAct/BioGRID) [PMID 32296183]; IGFBP5 (IntAct/BioGRID) [PMID 32296183].
GPR152 interacts with IL1RL1 (IntAct/BioGRID) [PMID 32296183]; INS-IGF2 (BioGRID) [PMID 32296183]; INSIG2 (IntAct/BioGRID) [PMID 32296183]; JAGN1 (IntAct/BioGRID) [PMID 32296183]; KCNA1 (IntAct/BioGRID) [PMID 32296183]; KCNN4 (IntAct/BioGRID) [PMID 32296183]; LAMB1 (IntAct/BioGRID) [PMID 32296183]; LAT (IntAct/BioGRID) [PMID 32296183]; LEPROTL1 (IntAct/BioGRID) [PMID 32296183]; LHFPL2 (IntAct/BioGRID) [PMID 32296183]; LHFPL5 (IntAct/BioGRID) [PMID 32296183]; LTC4S (IntAct/BioGRID) [PMID 32296183]; MAL (IntAct/BioGRID) [PMID 32296183]; MAL2 (IntAct/BioGRID) [PMID 32296183]; MFF (IntAct/BioGRID) [PMID 32296183]; MFSD5 (IntAct/BioGRID) [PMID 32296183]; MFSD6 (IntAct/BioGRID) [PMID 32296183]; MGLL (IntAct/BioGRID) [PMID 32296183]; MGST3 (IntAct/BioGRID) [PMID 32296183]; MMD (IntAct/BioGRID) [PMID 32296183]; MOSPD3 (IntAct/BioGRID) [PMID 32296183]; MS4A13 (IntAct/BioGRID) [PMID 32296183]; MYADML2 (IntAct/BioGRID) [PMID 32296183]; NAT8 (IntAct/BioGRID) [PMID 32296183]; NDUFB11 (IntAct/BioGRID) [PMID 32296183].
GPR152 interacts with NEU1 (IntAct/BioGRID) [PMID 32296183]; NINJ2 (IntAct/BioGRID) [PMID 32296183]; NIPAL4 (IntAct/BioGRID) [PMID 32296183]; ORMDL1 (IntAct/BioGRID) [PMID 32296183]; ORMDL3 (IntAct/BioGRID) [PMID 32296183]; PEDS1 (BioGRID) [PMID 32296183]; PEDS1-UBE2V1 (BioGRID) [PMID 32296183]; PEX16 (IntAct/BioGRID) [PMID 32296183]; PGAP2 (IntAct/BioGRID) [PMID 32296183]; PIGF (IntAct/BioGRID) [PMID 32296183]; PIN1 (IntAct/BioGRID) [PMID 32296183]; PLN (IntAct/BioGRID) [PMID 32296183]; PNLIPRP1 (IntAct/BioGRID) [PMID 32296183]; PRAF2 (IntAct/BioGRID) [PMID 32296183]; PROM2 (IntAct/BioGRID) [PMID 32296183]; PTPRN (IntAct/BioGRID) [PMID 32296183]; RABAC1 (IntAct/BioGRID) [PMID 32296183]; RBFA (IntAct/BioGRID) [PMID 32296183]; REEP6 (IntAct/BioGRID) [PMID 32296183]; ROBO2 (IntAct/BioGRID) [PMID 32296183]; RTN3 (IntAct/BioGRID) [PMID 32296183]; RTP2 (IntAct/BioGRID) [PMID 32296183]; SACM1L (IntAct/BioGRID) [PMID 32296183]; SCAMP4 (IntAct/BioGRID) [PMID 32296183]; SCD (IntAct/BioGRID) [PMID 32296183].
GPR152 interacts with SEC22B (IntAct/BioGRID) [PMID 32296183]; SERF1A (IntAct/BioGRID) [PMID 32296183]; SERF1B (IntAct/BioGRID) [PMID 32296183]; SERP2 (IntAct/BioGRID) [PMID 32296183]; SFT2D2 (IntAct/BioGRID) [PMID 32296183]; SFTPC (IntAct/BioGRID) [PMID 32296183]; SLC10A1 (IntAct/BioGRID) [PMID 32296183]; SLC13A4 (IntAct/BioGRID) [PMID 32296183]; SLC29A2 (IntAct/BioGRID) [PMID 32296183]; SLC30A3 (IntAct/BioGRID) [PMID 32296183]; SLC35A4 (IntAct/BioGRID) [PMID 32296183]; SLC35B1 (IntAct/BioGRID) [PMID 32296183]; SLC35B4 (IntAct/BioGRID) [PMID 32296183]; SLC35C2 (IntAct/BioGRID) [PMID 32296183]; SLC35F6 (IntAct/BioGRID) [PMID 32296183]; SLC38A1 (IntAct/BioGRID) [PMID 32296183]; SLC38A7 (IntAct/BioGRID) [PMID 32296183]; SLC39A2 (IntAct/BioGRID) [PMID 32296183]; SLC41A1 (IntAct/BioGRID) [PMID 32296183]; SLC66A1 (IntAct/BioGRID) [PMID 32296183]; SLC66A2 (IntAct/BioGRID) [PMID 32296183]; SLC7A1 (IntAct/BioGRID) [PMID 32296183]; SMCO4 (IntAct/BioGRID) [PMID 32296183]; STATH (IntAct/BioGRID) [PMID 32296183]; STX1B (IntAct/BioGRID) [PMID 32296183].
GPR152 interacts with STX3 (IntAct/BioGRID) [PMID 32296183]; STX4 (IntAct/BioGRID) [PMID 32296183]; STX5 (IntAct/BioGRID) [PMID 32296183]; STX8 (IntAct/BioGRID) [PMID 32296183]; SYT15 (IntAct/BioGRID) [PMID 32296183]; SYT15B (BioGRID) [PMID 32296183]; TAP1 (IntAct/BioGRID) [PMID 32296183]; TEX264 (IntAct/BioGRID) [PMID 32296183]; TFRC (IntAct/BioGRID) [PMID 32296183]; THSD7B (IntAct/BioGRID) [PMID 32296183]; TIMMDC1 (IntAct/BioGRID) [PMID 32296183]; TM4SF19 (IntAct/BioGRID) [PMID 32296183]; TMEM100 (IntAct/BioGRID) [PMID 32296183]; TMEM120B (IntAct/BioGRID) [PMID 32296183]; TMEM128 (IntAct/BioGRID) [PMID 32296183]; TMEM140 (IntAct/BioGRID) [PMID 32296183]; TMEM14B (IntAct/BioGRID) [PMID 32296183]; TMEM14C (IntAct/BioGRID) [PMID 32296183]; TMEM201 (IntAct/BioGRID) [PMID 32296183]; TMEM208 (IntAct/BioGRID) [PMID 32296183]; TMEM218 (IntAct/BioGRID) [PMID 32296183]; TMEM236 (IntAct/BioGRID) [PMID 32296183]; TMEM237 (IntAct/BioGRID) [PMID 32296183]; TMEM243 (IntAct/BioGRID) [PMID 32296183]; TMEM254 (IntAct/BioGRID) [PMID 32296183].
GPR152 interacts with TMEM42 (IntAct/BioGRID) [PMID 32296183]; TMEM50B (IntAct/BioGRID) [PMID 32296183]; TMEM54 (IntAct/BioGRID) [PMID 32296183]; TMEM60 (IntAct/BioGRID) [PMID 32296183]; TMEM97 (IntAct/BioGRID) [PMID 32296183]; TMPPE (IntAct/BioGRID) [PMID 32296183]; TNFRSF10C (IntAct/BioGRID) [PMID 32296183]; TSNARE1 (IntAct/BioGRID) [PMID 32296183]; TSPAN33 (IntAct/BioGRID) [PMID 32296183]; TSPAN7 (IntAct/BioGRID) [PMID 32296183]; TSPO2 (IntAct/BioGRID) [PMID 32296183]; UBE2V1 (BioGRID) [PMID 32296183]; UBIAD1 (IntAct/BioGRID) [PMID 32296183]; UNC50 (IntAct/BioGRID) [PMID 32296183]; VAMP1 (IntAct/BioGRID) [PMID 32296183]; VAMP4 (IntAct/BioGRID) [PMID 32296183]; VAMP5 (IntAct/BioGRID) [PMID 32296183]; VKORC1 (IntAct/BioGRID) [PMID 32296183]; YIPF1 (IntAct/BioGRID) [PMID 32296183]; YIPF4 (IntAct/BioGRID) [PMID 32296183]; YIPF6 (IntAct/BioGRID) [PMID 32296183]; ZDHHC15 (IntAct/BioGRID) [PMID 32296183].